Relations of Homo sapiens LGR4 in curated interaction databases, through Pathway Commons

LGR4 interacts with ABAT (BioGRID) [PMID 24639526]; ABCB10 (BioGRID) [PMID 33961781]; ACIN1 (BioGRID) [PMID 24639526]; ACTB (BioGRID) [PMID 24639526]; ACTG1 (BioGRID) [PMID 24639526]; AFDN (BioGRID) [PMID 24639526]; AGL (BioGRID) [PMID 24639526]; ANTXR2 (BioGRID) [PMID 24639526]; AQR (BioGRID) [PMID 24639526]; ARHGEF40 (BioGRID) [PMID 24639526]; ASCC3 (BioGRID) [PMID 24639526]; ATAD3A (BioGRID) [PMID 24639526]; ATAD3B (BioGRID) [PMID 24639526]; ATP1A1 (BioGRID) [PMID 24639526]; ATP1A2 (BioGRID) [PMID 24639526]; ATP1A3 (BioGRID) [PMID 24639526]; ATP2A1 (BioGRID) [PMID 24639526]; ATP2A2 (BioGRID) [PMID 24639526]; ATP2B1 (BioGRID) [PMID 24639526]; ATP2B2 (BioGRID) [PMID 24639526]; ATP2B3 (BioGRID) [PMID 24639526]; ATP4A (BioGRID) [PMID 24639526]; AVPR1B (BioGRID) [PMID 33961781]; BIRC2 (IntAct/BioGRID) [PMID 30561431]; CAD (BioGRID) [PMID 24639526].
LGR4 interacts with CALR (BioGRID) [PMID 24639526]; CANX (BioGRID) [PMID 24639526]; CCDC157 (BioGRID) [PMID 24639526]; CD79B (IntAct/BioGRID) [PMID 28514442]; CDC42BPA (BioGRID) [PMID 24639526]; CDC42BPB (BioGRID) [PMID 24639526]; CDKAL1 (BioGRID) [PMID 33961781]; CDX1 (BioGRID) [PMID 24639526]; CHD3 (BioGRID) [PMID 24639526]; CHD4 (BioGRID) [PMID 24639526]; CLTC (BioGRID) [PMID 24639526]; CLTCL1 (BioGRID) [PMID 24639526]; CNOT1 (BioGRID) [PMID 24639526]; CNPY4 (BioGRID) [PMID 33961781]; CPD (BioGRID) [PMID 24639526]; CPSF1 (BioGRID) [PMID 24639526]; CPT1A (BioGRID) [PMID 24639526]; CREB5 (BioGRID) [PMID 24639526]; CYP2U1 (BioGRID) [PMID 33961781]; CYP51A1 (BioGRID) [PMID 33961781]; DAAM2 (IntAct/BioGRID) [PMID 28514442, 33961781]; DCT (IntAct/BioGRID) [PMID 28514442]; DCTN1 (BioGRID) [PMID 24639526]; DDX17 (BioGRID) [PMID 24639526]; DDX21 (BioGRID) [PMID 24639526].
LGR4 interacts with DDX3X (BioGRID) [PMID 24639526]; DHX9 (BioGRID) [PMID 24639526]; DMPK (BioGRID) [PMID 24639526]; DNAJC13 (BioGRID) [PMID 24639526]; DOCK7 (BioGRID) [PMID 24639526]; DSCAM (BioGRID) [PMID 24639526]; EDC4 (BioGRID) [PMID 24639526]; EEF1A1 (BioGRID) [PMID 24639526]; EEF1A2 (BioGRID) [PMID 24639526]; EEF2 (BioGRID) [PMID 24639526]; EIF3A (BioGRID) [PMID 24639526]; EIF4G1 (BioGRID) [PMID 24639526]; EIF4G3 (BioGRID) [PMID 24639526]; EIF5B (BioGRID) [PMID 24639526]; ENTREP1 (IntAct/BioGRID) [PMID 26186194, 28514442, 33961781]; EPRS1 (BioGRID) [PMID 24639526]; FASN (BioGRID) [PMID 24639526]; FBLL1 (BioGRID) [PMID 24639526]; FKBP15 (BioGRID) [PMID 24639526]; FNBP4 (BioGRID) [PMID 24639526]; FTSJ3 (BioGRID) [PMID 24639526]; GAK (BioGRID) [PMID 24639526]; GCN1 (BioGRID) [PMID 24639526]; GEMIN5 (BioGRID) [PMID 24639526]; GIGYF2 (BioGRID) [PMID 24639526].
LGR4 interacts with GOLGA3 (BioGRID) [PMID 24639526]; GPATCH1 (BioGRID) [PMID 24639526]; GPR21 (IntAct/BioGRID) [PMID 28514442]; GPR88 (BioGRID) [PMID 33961781]; HACD3 (BioGRID) [PMID 24639526]; HAVCR2 (IntAct/BioGRID) [PMID 28514442]; HDLBP (BioGRID) [PMID 24639526]; HEATR1 (BioGRID) [PMID 24639526]; HEPACAM2 (IntAct/BioGRID) [PMID 28514442]; HLA-C (BioGRID) [PMID 33961781]; HLA-DPB1 (BioGRID) [PMID 24639526]; HNRNPK (BioGRID) [PMID 24639526]; HNRNPU (BioGRID) [PMID 24639526]; HS3ST1 (BioGRID) [PMID 24639526]; HSPA2 (BioGRID) [PMID 24639526]; HSPA5 (BioGRID) [PMID 33961781]; HSPD1 (BioGRID) [PMID 24639526]; IARS1 (BioGRID) [PMID 24639526]; ILF3 (BioGRID) [PMID 24639526]; IMMT (BioGRID) [PMID 24639526]; IQGAP1 (BioGRID) [PMID 24639526]; IQGAP3 (BioGRID) [PMID 24639526]; IRS4 (BioGRID) [PMID 24639526]; ITM2A (IntAct/BioGRID) [PMID 28514442, 33961781]; KCNE3 (BioGRID) [PMID 33961781].
LGR4 interacts with KHDRBS1 (BioGRID) [PMID 24639526]; KHSRP (BioGRID) [PMID 24639526]; KIDINS220 (BioGRID) [PMID 24639526]; KLRC1 (BioGRID) [PMID 33961781]; KMT2A (BioGRID) [PMID 24639526]; KRT1 (BioGRID) [PMID 24639526]; KRT2 (BioGRID) [PMID 24639526]; KRT5 (BioGRID) [PMID 24639526]; KRT6A (BioGRID) [PMID 24639526]; KRT75 (BioGRID) [PMID 24639526]; KRT77 (BioGRID) [PMID 24639526]; KRT79 (BioGRID) [PMID 24639526]; KRT9 (BioGRID) [PMID 24639526]; LAMC1 (BioGRID) [PMID 24639526]; LRP6 (BioGRID) [PMID 24639526]; LRPPRC (BioGRID) [PMID 24639526]; LRRFIP1 (BioGRID) [PMID 24639526]; LRRIQ1 (IntAct/BioGRID) [PMID 28514442, 33961781]; LRRTM2 (IntAct/BioGRID) [PMID 28514442]; LSM14B (BioGRID) [PMID 24639526]; MANSC1 (IntAct/BioGRID) [PMID 28514442, 33961781]; MAP4 (BioGRID) [PMID 24639526]; MARCHF1 (BioGRID) [PMID 33961781]; MARCHF2 (IntAct/BioGRID) [PMID 32296183]; MARCHF4 (BioGRID) [PMID 33961781].
LGR4 interacts with MATR3 (BioGRID) [PMID 24639526]; MYBBP1A (BioGRID) [PMID 24639526]; MYCBP2 (BioGRID) [PMID 24639526]; MYH10 (BioGRID) [PMID 24639526]; MYH11 (BioGRID) [PMID 24639526]; MYH14 (BioGRID) [PMID 24639526]; MYH9 (BioGRID) [PMID 24639526]; N4BP2L2 (BioGRID) [PMID 24639526]; NCAPD3 (BioGRID) [PMID 24639526]; NDUFA10 (BioGRID) [PMID 24639526]; NEXN (BioGRID) [PMID 24639526]; NISCH (BioGRID) [PMID 24639526]; NOP2 (BioGRID) [PMID 24639526]; NPC1 (BioGRID) [PMID 24639526]; NPC1L1 (BioGRID) [PMID 24639526]; NPM1 (BioGRID) [PMID 24639526]; NRG1 (IntAct/BioGRID) [PMID 28514442]; NRSN1 (BioGRID) [PMID 33961781]; NTN5 (BioGRID) [PMID 33961781]; NUMA1 (BioGRID) [PMID 24639526]; NUP205 (BioGRID) [PMID 24639526]; NUP210 (BioGRID) [PMID 24639526]; OTUD7B (BioGRID) [PMID 24639526]; PDCD1 (IntAct/BioGRID) [PMID 28514442]; PDCD11 (BioGRID) [PMID 24639526].
LGR4 interacts with PDE3B (BioGRID) [PMID 33961781]; PDHX (BioGRID) [PMID 24639526]; PEA15 (BioGRID) [PMID 24639526]; PELP1 (BioGRID) [PMID 24639526]; PIGG (BioGRID) [PMID 24639526]; PIK3C2A (BioGRID) [PMID 24639526]; PKHD1 (BioGRID) [PMID 24639526]; POLH (BioGRID) [PMID 24639526]; POLR1A (BioGRID) [PMID 24639526]; POLR2A (BioGRID) [PMID 24639526]; POLRMT (BioGRID) [PMID 33961781]; POM121C (BioGRID) [PMID 33961781]; POTEF (BioGRID) [PMID 24639526]; POTEJ (BioGRID) [PMID 24639526]; POTEKP (BioGRID) [PMID 24639526]; PRKDC (BioGRID) [PMID 24639526]; PRPF8 (BioGRID) [PMID 24639526]; PRRC2A (BioGRID) [PMID 24639526]; PRRC2C (BioGRID) [PMID 24639526]; PRSS1 (BioGRID) [PMID 24639526]; PTBP1 (BioGRID) [PMID 24639526]; PTPN23 (BioGRID) [PMID 24639526]; RAC1 (BioGRID) [PMID 31871319]; RAC3 (BioGRID) [PMID 31871319]; RANBP2 (BioGRID) [PMID 24639526].
LGR4 interacts with RAPGEF1 (BioGRID) [PMID 33961781]; RARA (BioGRID) [PMID 24639526]; RBM25 (BioGRID) [PMID 24639526]; RDH11 (BioGRID) [PMID 33961781]; RETSAT (BioGRID) [PMID 33961781]; RFWD3 (BioGRID) [PMID 24639526]; RGPD4 (BioGRID) [PMID 24639526]; RHOA (BioGRID) [PMID 31871319]; RHOC (BioGRID) [PMID 31871319]; RHOJ (BioGRID) [PMID 31871319]; RHOU (BioGRID) [PMID 31871319]; RNF149 (BioGRID) [PMID 33961781]; RNF19B (IntAct/BioGRID) [PMID 28514442]; RPF2 (BioGRID) [PMID 24639526]; RPL5 (BioGRID) [PMID 24639526]; RPL7 (BioGRID) [PMID 24639526]; RPN1 (BioGRID) [PMID 24639526]; RRBP1 (BioGRID) [PMID 24639526]; RRP12 (BioGRID) [PMID 24639526]; RSPO1 (DIP/BioGRID) [PMID 22575959, 24050775, 24165923, 24225776, 25504990, 29752411]; RSPO2 (BioGRID) [PMID 24050775, 25504990, 29752411]; RSPO3 (BioGRID) [PMID 24050775, 25504990, 29752411]; RSPO4 (BioGRID) [PMID 24050775, 25504990, 29752411]; SAFB (BioGRID) [PMID 24639526]; SAR1A (BioGRID) [PMID 35844135].
LGR4 interacts with SCAF11 (BioGRID) [PMID 24639526]; SCRIB (BioGRID) [PMID 24639526]; SF3B1 (BioGRID) [PMID 24639526]; SF3B3 (BioGRID) [PMID 24639526]; SGCA (IntAct/BioGRID) [PMID 28514442]; SKIC2 (BioGRID) [PMID 24639526]; SLC16A1 (BioGRID) [PMID 24639526]; SLC1A5 (BioGRID) [PMID 24639526]; SLC25A3 (BioGRID) [PMID 24639526]; SLC25A5 (BioGRID) [PMID 24639526]; SLC27A1 (BioGRID) [PMID 33961781]; SLC27A6 (BioGRID) [PMID 33961781]; SLC31A1 (BioGRID) [PMID 33961781]; SLC3A2 (BioGRID) [PMID 24639526]; SLC7A5 (BioGRID) [PMID 24639526]; SMC4 (BioGRID) [PMID 24639526]; SMCHD1 (BioGRID) [PMID 24639526]; SNRNP200 (BioGRID) [PMID 24639526]; SREBF2 (BioGRID) [PMID 33961781]; SRRT (BioGRID) [PMID 24639526]; SURF4 (BioGRID) [PMID 24639526]; TBC1D17 (BioGRID) [PMID 24639526]; TBL2 (BioGRID) [PMID 33961781]; TBL3 (BioGRID) [PMID 24639526]; TCOF1 (BioGRID) [PMID 24639526].
LGR4 interacts with TFRC (BioGRID) [PMID 24639526]; TGOLN2 (BioGRID) [PMID 35696571]; THEM6 (BioGRID) [PMID 33961781]; THOC2 (BioGRID) [PMID 24639526]; THRAP3 (BioGRID) [PMID 24639526]; TLR2 (IntAct/BioGRID) [PMID 28514442]; TMEM106B (BioGRID) [PMID 33545068]; TMEM201 (BioGRID) [PMID 33961781]; TNFRSF19 (IntAct/BioGRID) [PMID 28514442, 33961781]; TPR (BioGRID) [PMID 24639526]; TPTE (BioGRID) [PMID 24639526]; TPTE2 (BioGRID) [PMID 24639526]; TRIM40 (BioGRID) [PMID 24639526]; TRIM66 (BioGRID) [PMID 31753913]; TSPAN15 (BioGRID) [PMID 33961781]; TUBA1B (BioGRID) [PMID 24639526]; TUBA3E (BioGRID) [PMID 24639526]; TUBA8 (BioGRID) [PMID 24639526]; TUBB (BioGRID) [PMID 24639526]; TYW1 (BioGRID) [PMID 33961781]; UBC (BioGRID) [PMID 24639526]; UGGT1 (BioGRID) [PMID 24639526]; UPF2 (BioGRID) [PMID 24639526]; URB1 (BioGRID) [PMID 24639526]; USP54 (BioGRID) [PMID 24639526].
LGR4 interacts with VIRMA (BioGRID) [PMID 24639526]; VWA8 (BioGRID) [PMID 24639526]; WDR4 (BioGRID) [PMID 24639526]; YLPM1 (BioGRID) [PMID 24639526]; YWHAG (BioGRID) [PMID 33961781]; YWHAZ (BioGRID) [PMID 33961781]; ZC3H18 (BioGRID) [PMID 24639526]; ZDHHC1 (IntAct/BioGRID) [PMID 28514442, 33961781]; ZFC3H1 (BioGRID) [PMID 24639526]; ZNF638 (BioGRID) [PMID 24639526]; ZNRF3 (IntAct/DIP/BioGRID) [PMID 22575959, 24165923, 24639526, 33262293, 33786993].
LGR4 is in a complex with DIAPH1 (CORUM) [PMID 24639526]; DVL2 (CORUM) [PMID 24639526]; IQGAP1 (CORUM) [PMID 24639526]; MAP2K1 (CORUM) [PMID 24639526]; MAP2K2 (CORUM) [PMID 24639526]; PTK2 (CORUM) [PMID 24639526]; PXN (CORUM) [PMID 24639526]; RSPO3 (CORUM) [PMID 24639526]; WASL (CORUM) [PMID 24639526].